Organism: Rattus norvegicus
Source: miEAA, GO Annotations indirect mature

microRNAs (1):
- rno-miR-195-5p

microRNA set: endosome to plasma membrane transport vesicle (GO:0070381)
